Organism: Homo sapiens
Source: Harmonizome dataset Pathway Commons Protein-Protein Interactions
Set type: interacting protein
Association: protein-protein associations from low-throughput or high-throughput protein-protein interaction data
Measurement: association by data aggregation

Genes (18):
GSK3A, TPM1, HAX1, CD2AP, CSNK2A1, TNNI3, PRKD2, UBC, CANX, TRPC1, PACS2, DIAPH1, PACS1, ACTN2, ATP1A1, PKD1, BCAP31, GOLGA2

Gene set: PKD2
polycystic kidney disease 2 (autosomal dominant). This gene encodes a member of the polycystin protein family. The encoded protein is a multi-pass membrane protein that functions as a calcium permeable cation channel, and is involved in calcium transport and calcium signaling in renal epithelial cells. This protein interacts with polycystin 1, and they may be partners in a common signaling cascade involved in tubular morphogenesis. Mutations in this gene are associated with autosomal dominant polycystic kidney disease type 2. [provided by RefSeq, Mar 2011] (NCBI Entrez Gene Database, 5311)
Link: http://www.ncbi.nlm.nih.gov/gene/5311
